Organism: Mus musculus
Source: TFLink, small- and large-scale evidence (part 2 of 4)

Targets, continued:
Plekhf1, Fads6, Syt13, Ncln, Stoml1, Ppp6r1, Rhbdd1, Itch, Dnali1, Tmem135, Ntf3, Faah, D2hgdh, Tmem131, Dohh, Rpf1, Bfar, Atraid, Fam53a, Esyt2, Zfp407, Ccdc85c, Kiaa0100, Ppm1g, Orai1,
Ccdc137, Actn4, Prkx, Setd6, Tm7sf3, Cyb5d2, Rcor1, F8, Pdcl3, Snrpa, Gpx7, Sema3g, Tmeff1, Abca9, Cmas, Tmem98, Pik3c2a, Ppp4r3b, Chadl, Sqle, Etfb, Il4i1, Large1, Tram1, 6820408C15Rik,
Dab2, Nkd2, Actb, Syngr2, Csf1, Med6, Hras, Abhd4, Apbb3, Wdr53, Coro7, AA474408, Bmal2, Yipf1, Pappa2, Tmed9, Dpagt1, Hpn, Prr29, Nfatc2, Abcd4, Paxip1, Rnf113a1, Sox11, Gpr176,
Dach1, Maoa, Hmga1, Alkbh7, Puf60, Tmco1, Pisd, Cep20, Galnt3, Jarid2, Aph1a, Slc8a2, Hdhd2, Mtmr12, Cpne3, Kcnj10, Gtf2h3, Sir2l1, 9130213A22Rik, Sntb2, Cysltr2, Tinagl1, Cr1l, Adgrl2, Tinf2,
Gm11733, Cnpy2, Rpn1, Snx29, Pi4kb, Ddah1, Sntg2, Rilpl2, Ogfod2, Sema3f, Gm5464, Il12a, Cryzl2, Smurf2, Nop56, Cdk5rap2, Oxr1, Hnrnpl, Cyb5a, Nhlh2, Ptpn7, Wapl, Plekhf2, Plcxd2, Lin52,
Pank3, Rasl12, Prdm13, Hcfc1, Lefty1, Sec16b, Pgd, Zfp418, Pitx1, Gprin3, Ankrd55, Mettl21a, Krr1, Gmppa, Lsm6, Psme2, Cdadc1, Rwdd1, Zfand5, Lypd6, Hid1, Eif3k, Ndufs7, Fam234b, Ivl,
Efnb1, Slc25a53, Zfp157, Nol9, Mcm4, Lsr, Psmd4, Ppfia4, Ednra, Atxn7l1, Dip2a, Rassf2, B4galt5, Rabgef1, Smim19, Gtpbp6, Ppp4r4, Ric3, Tacr1, Sf3b4, Pdxdc1, Etv6, Dph6, Zfp1, Sh3gl1,
Hnrnph3, Fam120a, Atxn2l, Aldh3b3, Sbk1, Slc60a2b, Zkscan4, Msn, Rimklb, Ctnna3, Blcap, Ano7, Alkbh4, Fam98b, Pkm, Atp2c1, Fzr1, Slc35d1, Cd34, Odr4, Sbf1, Mdga1, Nfkb2, Specc1, Tbc1d9,
H2bc7, Vps37b, Strn, Bmp2k, Ang, Aga, Pid1, Orai2, Gm28047, Pxmp4, Cfap161, Mprip, Gdap1, Ctxnd1, Slc22a4, Khdc4, Unc5b, Eny2, Egfem1, Srrm1, Ptprn2, Rpl10a, Taf6l, Clec3b, Arhgef10l,
Zmynd8, Gm5444, Xndc1, Ttc9, Kcnip2, Scrg1, Rrp36, BC048562, Nrp2, Sarm1, Cnksr3, Smim26, Mthfsd, Scap, Tnfaip6, Tmem9, Atp6v1c1, Slc15a2, Gigyf2, Pebp1, Zfp605, Unkl, Arid2, Syne3, Ctsf,
Tbcb, Dus4l, Fbxl3, Apobec2, Sirt4, Adck2, Cep57, Wdr7, Timm23, Lifr, Pxylp1, Rfx7, Cby1, Vps50, Stim1, Mlx, AI854703, Birc6, Fkbpl, Iffo1, Actr6, Tmub2, Mlh3, Prune2, Fam174b,
Zfp868, Ccdc92, Ilrun, Cycs, Rrm2b, Tgfb3, Lrrc59, Tut4, Iqce, Calu, Brix1, Pclaf, Tecr, Harbi1, Rplp1, Ccnl1, Dcun1d2, G3bp1, Inhca, Tipin, Atp6ap1, Dsn1, Pex11g, Slc25a34, Gstm5,
Rnf13, Zfp787, Csde1, Ribc1, Ak9, Slco4a1, Nab1, Fam107b, Naa20, Kpna1, Tcp1, Ppp1r9a, Lamtor3, Hdac5, Tyro3, Slc25a47, Pou3f1, Hdgfl3, Zfp740, Fkbp8, Rnf24, Mrpl30, Lman2, Ywhaq, Tsen15,
Nans, Ccdc14, Rheb, Nbr1, Islr2, Natd1, Tspyl1, Rnf215, Poldip3, Gba2, Sumo2, Tle2, Stip1, Nmt1, Rorc, Cramp1, Zbtb42, Tmeff2, Fam181a, Rab3ip, Atr, H2ac21, Fosb, Poln, Rundc3a,
Ankrd54, Slx4ip, Tnfaip8, Rbm7, Elp5, Ube2d2a, Cd276, Ctbs, Flii, Psmd14, Zfp185, Arhgap31, Rad1, Mthfd1, Bap1, Sap30bp, Slc30a9, Pdgfra, Gart, Pik3r2, Rab32, Ubald2, Abtb1, Ninj2, Rab3il1,
Gm26938, Iqcg, Abcb9, Cpd, Sar1a, Nfib, Dpm3, Spag4, Ophn1, Calml4, Sars2, Ykt6, Tfpt, Mxi1, 4930507D05Rik, Erg28, Mplkip, Mars1, Tpp2, Tenm4, Tmem167, Fat1, Pbrm1, Scd1, Grk4,
Il20rb, Zcchc24, Txndc5, Egr4, Lrrc42, Fmnl2, Skp2, Pbk, Arhgef1, Spo11, Frmpd1, Chic1, Def8, Actg1, Rb1cc1, Slitrk2, Apex1, Tgfbrap1, Pdzrn3, Ptpn22, Lyrm1, Chst12, Naa12, Hltf, Scaf8,
Enoph1, Gabbr1, Dlg2, Rsph9, Rbbp5, Ociad2, Coprs, Zfp637, Fhl2, Ccdc62, Thbs3, Wasf2, Uba6, Auh, Prnp, Fgfr1op2, Pskh1, Rps6ka6, Ankrd39, Tpst1, Nudcd1, Pithd1, Atp8b5, Gm10715, Trbv12-2,
Cimip2c, Hnrnpu, Coq2, Eya3, Sapcd2, Actr2, Xkr6, Gbp4, H3c1, Sypl2, Mbnl2, Otud3, Dffb, Gja4, Otud5, Lgsn, Rasa1, Slu7, Capn7, Drap1, Nrbf2, Wrap73, Snx32, Lrpap1, Phf7,
Letmd1, Nfix, Spsb4, Ppp1r1b, Dnaaf11, Lad1, Ccdc186, Mrpl47, B230104I21Rik, Tsen54, Sptbn4, Zmym4, Trip4, Dmd, Rnf141, Gm29394, Uggt2, Ehd3, Lpar6, Cpn1, Hexim1, Rgs20, Med29, Bcl6, Ablim2,
Zfp316, Nadk, Mnt, Syne2, Bhlhe40, Kank1, Luc7l3, Asrgl1, Zc3h6, Lig4, Sclt1, Msh2, Zfp747, Rsrp1, Aloxe3, Cd109, Map6, Slk, Fabp7, Kbtbd4, Ddx49, Fntb, Gltp, Nipsnap3b, Atp6v0c,
Dusp8, Ints5, Xpo4, Trappc10, Smndc1, Phf10, Slc29a1, Spast, Tbc1d25, Gatm, Cxcr4, Cdc42bpa, Prpf4b, Tent5b, Baz1a, Edc3, Nutf2, Cdkn2b, Dus1l, Pabir2, Gm5447, Kank3, Pinlyp, B230307C23Rik, Rxylt1,
Trp53bp2, Wdr35, Rpain, Irx2, Btbd19, Steap3, Cacna2d1, Supt3, Zfp799, Chd4, Mcm6, Cry2, Casp2, Rap2a, Tsacc, Picalm, Cd2ap, Hint3, Gdpd5, Rtn4r, Ntf5, Vps26a, Dynlt1, Ccdc163, Apbb2,
Taf4b, Mtap, Nicol1, Rbm4b, Unc13b, Relb, Vat1l, Ulk4, Ppp2cb, Ank1, Dusp3, Sfxn5, Senp3, Plekhd1, Mtmr11, Sbk2, Me3, Miga2, Gm5475, Oasl1, Nphp3, Aatf, Arhgef6, Megf10, P3h2,
Rbx1, Me1, Gm5089, Dstn, Map2k6, Zic4, Enah, Eif2ak3, Snx33, Map9, Calr4, Snai1, Tjp1, Tbrg1, Nr2c2, BC049762, Gipc2, Artn, Poc1a, Wdr59, Cops7b, Ahcyl2, Casp9, Psmd10, Nr2c1,
Zfp770, Gpr149, Pars2, Aaas, Sox8, Lrfn2, Wdhd1, Prkacb, Chd6, Emd, Acp2, Bmf, Ubtd1, Or6n1, Stk33, Ncstn, Txnl4b, Zdhhc20, Tcta, Parl, Ankrd29, Zfp69, Chmp4b, Ppm1b, Cers6,
Lrch4, Med24, Prcp, Rapgefl1, Mrpl49, Trp53rka, Tceanc, Rsph1, Ccdc160, Mtnd4l, Brsk2, Ccdc146, Golga7, Zfp40, Pde6d, Cbr3, Mta3, Cep95, Rps19, Rgl2, Ccdc60, Per2, Pigf, Nktr, Adar,
Vamp3, Zfp467, Veph1, Morn1, Orc5, Grm1, Agap3, Timm10, Paqr3, Med26, Vcpip1, Abl2, Nfkbiz, Pi4ka, Gpc1, Glra1, Phf13, Nmrk1, Ppp1r12c, Shisa6, Cabin1, Tada3, Arhgef3, Dynlt2b, Gper1,
Vps39, Mob2, Zic1, Zfp709, Sphk2, Shpk, Tmem158, Faxc, Cep41, Tmem80, Prkar2b, Rfx6, Celf3, Paics, Disc1, Rxrg, Tyw3, Tubb3, Gk5, Sptan1, Arglu1, Sypl1, Sntg1, Secisbp2l, Tgfbr3,
Gpr17, Trim62, Opn3, Cdo1, Ahsa2, Cdin1, Flcn, Iqsec1, Nol12, Hnrnpa2b1, Adam24, Foxm1, Ccne1, Tmem154, Ppp1r18, Best1, 2810021J22Rik, Bbs9, Mtcl2, Cdc25c, Chd7, Timp2, Panx1, Upp1, Zfp367,
Siah2, Fbxo33, Terf2ip, Epha8, Crlf3, Samtor, Ncdn, Carm1, Suz12, Sorbs2, Rsbn1, Eif6, Ptprm, Fhod3, Disp3, Fem1b, Rpl24, Ncoa4, Tmem119, Pecam1, Bicc1, Cdc20b, Eci2, Zdhhc13, Hdac4,
H2ac8, Egln3, Bicdl1, Tcf3, Ncbp2, Trrap, Ciita, Eapp, Ptpn21, Nav1, Dtl, Cfap77, Art5, Rapgef3, Snapin, Arl6, Gnb4, Gsk3a, Tlk2, Lsp1, Tcp11l2, Tgtp2, Tuba1a, Bsx, Bckdhb,
Med14, Sox6, Rhpn1, Ric1, Tspan13, Hyou1, Lrrc43, Tcf12, Lrp1, Top6bl, C1qtnf5, Ccdc97, Tarbp1, Vsir, Fhod1, Exosc5, Nrn1l, Rock2, Eefsec, Ftsj1, Tssk6, Tpp1, Hmox1, Dlgap3, Inpp1,
Mettl5, Ddrgk1, Lca5l, Nsrp1, Bnip3, Rnf31, Bcl2l13, Pcif1, Synj2, Akr1e1, Eif5a, Bcs1l, Alg1, Arhgef28, Dad1, Zfp871, Arhgef11, Prkaca, Suco, Desi2, Ttll9, Tead2, Hcn1, Csmd2, Mageb3,
Gtf3c4, Mfap3l, Dhx57, Dlx3, 6030498E09Rik, Cpq, Tecpr2, Fcna, Cmc2, Ift56, Rab8a, Lrrc73, Mttp, Scgb3a1, Ythdc1, Rigi, Kctd9, Fgfbp3, Asap1, Klhl12, Ltbp1, Chmp3, Eif2a, Calb2, Rps6kb1,
Napb, Nxpe5, P4hb, Traf2, Gcnt4, Rccd1, Cbll1, M1ap, Ntpcr, Chrnb3, Slc22a23, Tsr2, Grm6, Yme1l1, Mapt, Kdm1b, Fastkd3, Socs2, Cdkn2aip, Lrrc56, Fgf15, Gcnt2, 3300002I08Rik, 6430550D23Rik, Pcgf3,
Slc30a5, Cavin1, Scamp4, Anxa3, Wtap, Traf1, Slc25a11, Ncoa7, B3gnt5, Map1a, Flna, Dram2, Ust, Pex16, Polr2m, Abcb8, Ddx52, Vta1, Mast4, Mmab, Adcy7, Plcd3, Grik4, Hapln2, Sp3,
Nefm, Gng11, Prmt6, Stpg2, Wdr46, Alg13, Commd1, Rcor3, Rin2, Chrd, Gm29427, Dmrtc2, Eid1, Mfsd11, Farp2, Slc25a32, Pdap1, Acacb, Hapln1, Dnal1, Scly, Nrm, Lage3, Dnajc14, Tceal8,
Mccc2, Herc2, Cavin3, Insr, Smoc1, Ccdc91, Gm5617, Supt4a, Pfdn6, Fez1, Mcm3, Ttc14, Ist1, Capn5, Rasal2, Rab3a, Pamr1, Cacng5, Nipal3, Zfp574, Mrpl48, Slc25a40, Tuba4a, Rbm4, Per1,
Upp2, Fam120c, Ssx2ip, Pofut2, Insc, Mknk2, Cdk5, Ttc7, Usp9x, Ak8, Pdia5, E2f7, Nelfcd, Yipf5, Sptlc1, Celf2, Pcnx1, Eif3e, Smad5, Ppt1, Rps25, Ccdc83, Tusc1, Dcx, Klc2,
Ppp6r3, Nr1d2, Zfp976, Fnip1, Chst2, Cd9, Stk35, Ghitm, Tbrg4, Dis3, Aqp3, Rubcn, Fndc7, Bloc1s1, Idnk, Dcbld2, Psmc5, Frat1, Ndufaf4, Tfb2m, Mrm1, Cav1, Plekho1, Dcaf17, P2rx7,
Grpel1, Eng, Reep4, Foxj1, Fads1, Blvrb, Ranbp1, Ndrg1, Arrdc1, Hook1, Kif21b, Ints1, Wwc1, Gpr153, Ezh2, Eloc, Rtl5, Aggf1, Lrriq3, Ufd1, Cept1, Casp3, BC024978, Bnip3l, Chchd3,
Prkcb, Shf, Uqcc5, Grhl1, Carmil3, Fkbp14, Nudcd3, Igsf8, Igsf6, Trabd, Elp4, Tnfaip8l1, Tmem40, Gnai3, Inpp5b, Rrm2, Snrpg, Rhbdl2, Crygn, Rad23a, Hinfp, Afap1, B3gnt2, Prss43, Txlnb,
Scrn3, Cnppd1, Itga2b, Sec22b, Qrsl1, Repin1, Srgap3, Aen, Capn6, Srsf7, Map2k3, Trafd1, Mettl14, Fabp12, Zfyve9, Atp6v1e1, Lig3, Dnaaf1, Oplah, Tbc1d1, Rnf122, Adh5, Pik3ip1, Kirrel3, Psme1,
Inpp5f, Micall1, Rtkn2, Evl, Klhdc7a, Cwf19l1, Tfe3, Sdhb, Ppp1r17, Ipo13, Tubb4b, Adgrb2, Ssna1, Zfp266, Neu1, Serpinb5, Marchf7, Pex10, Abitram, Fyttd1, Actc1, Angptl2, Arl8b, Ebf2, Prkag2,
Ccnc, Cks1b, Onecut2, Insm2, Kif3c, Srgap1, Ints3, Sacs, Sec24a, Me2, Cert1, Shoc2, Pdgfc, Pkig, Ttk, Zbtb20, Aspm, Trim32, Hmgn3, Ercc4, Cnih1, Pip4p2, Srl, Nt5dc1, Fkrp,
Utp25, Pde7a, Derl1, Mms19, Mphosph10, Mosmo, Tfdp2, Tmem259, Mdga2, Amz1, Zbtb34, Uqcr11, Vma22, Tle4, Cwc27, Zfp516, Catsper4, Lgi1, Syn3, Tbxa2r, Sf3a2, Micall2, Gm11168, Sdc4, Prkdc,
Slc10a6, Mapk8, Fam149b, Polr1c, Parp9, Mamstr, Pnrc2, Arfgap2, Cln8, Samd4, Golm2, Wbp11, Ergic1, Spty2d1, Cab39l, Akain1, Add1, Pcf11, Gdf11, Lsm11, Mrpl10, Ccn2, Id2, Klf11, Slc7a7,
Sbno1, Teddm2, Mllt1, Syt4, Tlcd1, Champ1, Dimt1, Arrb1, Ptpdc1, Egr3, Myo1h, Tbl2, Rfwd3, B4galt7, Slc4a2, Rspry1, Atp6v0d1, Zfp110, Litaf, Mief1, Sap30l, Cyth3, Ss18l1, Gpr173, Ptpn9,
Ndufs2, Cirbp, Tspan2, Eva1b, Cap1, Gdpd1, Rpusd3, Six4, Gramd1a, Septin11, Ercc6l, Cstad, Usp30, Get4, Thsd7b, Tmem126b, Erap1, Adcy3, Hsd17b10, Nsun5, Med12l, Ttc39d, Rusc2, Ascl2, Diaph3,
Mrpl15, Zmat3, Bcl11a, Fhdc1, Tmem25, Sorcs1, Gnpat, Wiz, Smcr8, Polm, Mfsd2a, Ecsit, Fnta, Pom121, Akr1b1, Pkmyt1, Gtf2f1, Nfasc, Cdh4, Slc38a7, Mtfp1, Ccdc13, Serpinb9, Ppp1r35, Nudc,
Sec11c, Cdh23, Hmbox1, Zfp106, Ccm2, Rnf146, Grik3, Adamtsl2, Lima1, Mtpn, Nat8f1, N4bp1, Kdm4b, Cox6b2, Nptx2, Bcl2l1, Arid3c, Acadsb, Map4k5, Pif1, Bbof1, Zbtb14, Cse1l, Glis3, Myo5a,
Slc39a14, Slc49a3, Ndufv2, Rnft2, Pfkp, Dnajc25, Dph3, Ak1, Prps2, S100a1, Tfam, Ptprs, Shank2, Zfp597, Mical1, Mgat5, Arpin, Hcn4, Rasal1, Stx2, Gm29609, Zfp94, Wrn, Nek7, Thap3,
Prdm8, Abcf2, Rfng, Rps4x, Arf1, Pfkfb4, Lrrc61, Ppp1r14a, Prox2, Egfr, Ubxn6, Vstm2b, Eif4a1, Mtbp, Kif15, Cibar2, Sos1, Golga1, Etfa, Aunip, Coro1b, Btf3, Spice1, Cmtm8, Serpinb8,
Acox1, Zfyve1, Ank2, Nfkbia, Bub3, Jup, Igsf3, Esyt3, Mex3b, Crybb1, Surf6, Fxr2, Ikzf4, Endod1, Grk5, Flywch1, Emc10, Lrrc8c, Stt3b, Maf, Mfn1, Arl5b, Trhr, Mageh1, Chordc1,
Zng1, Slc30a3, Dixdc1, Rbmxl1, Ubxn2a, Pprc1, Col11a2, Tmem176b, Rnf126, Kcnh2, Stx5a, Ptk7, Tuba8, Dnajc30, Ppp1r15b, Smim11, Zfp438, Lin37, Dph2, Kcnq5, Sfpq, Vegfd, Sting1, Slc9a1, Psmc3ip,
Otulin, Espl1, Naa16, Ap5s1, Tmem161b, Dennd2a, Ilk, Nol3, Fkbp3, Acox3, Ckap2, Fbxo6, Ptpn23, Pcsk4, Micu2, Rbfa, Srp14, Sfxn3, Nqo2, Klhdc9, Zfp760, Rab14, Rab5c, Arl16, Slc44a5,
Hsdl1, Stap2, Asah1, Bscl2, Grem2, Psme4, Slc25a38, Rnf182, Bcl6b, Abcb1b, Mymx, Qrich1, Slc29a2, Cbx1, Rpl21, Myo9b, Jak1, Ivd, Lurap1l, Rassf6, Tzmp1, Mrpl12, Wdr89, Tmem165, Galt,
Rfx3, Atxn1l, Pank2, G3bp2, Lonrf1, Prex1, Adamtsl1, Zfp229, Trpm4, Retreg2, Pitx2, Zbtb40, Kansl2, Fkbp11, Prrc2c, Tspan12, Cpne5, Vwa7, Gxylt1, Pcdh9, Hsph1, Gtf2h5, Kcnn1, Cckar, Mfng,
Angel2, Igf2r, Shprh, Spry1, Dennd4a, Man1a, Rab5b, Bivm, Phf8, Ddx11, Trav3-4, Zscan26, Six5, Cep290, Adprhl1, Utp23, Commd6, Kcnab1, Zfp398, Nek1, Meltf, 2810408A11Rik, Vps25, Uvssa, Slc25a45,
Gtpbp2, Park7, Klhdc8b, Tdp2, Pigc, Trak1, Ireb2, Mcm3ap, Akap8l, Bcl2, Gemin8, Prrc1, Klhdc10, Sardh, Limk2, Exosc3, Prkar1b, Cep128, Orai3, Tpt1, Plekhb1, Mlycd, Rfc5, Srd5a1, Cpsf2,
Uaca, Scn1a, Kctd2, Mrpl28, Ndufb10, Ckap2l, Zscan20, L2hgdh, Ctso, Tnfrsf21, Vdac1, Coq4, Card19, Apod, Dnlz, Snd1, Asnsd1, 1110004F10Rik, Tex29, Tex261, Bpnt1, Grifin, Tmed5, Zfp771, Ift20,
Mms22l, Eif4a2, Hspa1b, Exo5, Trim37, Hk1, Trmt11, Homer3, Atic, Sema4f, Foxp1, Palld, Id3, Maea, Pnp, Pcbp2, Pip5k1c, Zkscan16, Kctd7, Prcc, Rbfox3, Cxcl5, Gnpnat1, Cisd2, Slc39a13,
Pcbp3, Bola2, Hipk3, Saxo6, Ubxn7, Serpini1, Mllt10, Fbxo8, Ubl5, Elmod1, Zfp36l2, Vwa3b, Etv1, Fdft1, Rpa3, Mad2l2, Gne, Gca, Gbp7, Nmt2, Lmcd1, Ccdc85a, Man2b1, Tnfrsf12a, Hnrnpc,
Gpr179, Mthfs, Tmem214, Prpf31, Snap29, Gpn1, Pop4, Gm11175, Nme4, Atp10d, Grk2, Ubl7, Man1b1, Wwc2, Kif21a, Tsnax, Snurf, Cacna1g, Marchf4, Trib2, Mcmbp, Pik3r1, Fam110b, Styxl1, Mroh1,
Cops4, Ankrd27, Pde8a, 4930550C14Rik, Atp1b2, Vps53, Lamb2, Mpp1, Ints12, Wdr26, Mrpl42, Ppp1r9b, Arhgap1, Pias4, Mon1a, Galc, Mapk14, Abcc1, Samd8, Kdg4, Ssr4, Rbbp9, N4bp2l1, Sil1, Cfap44,
Rom1, Metap2, Ube2d3, Kcnq3, Pcm1, Zfp932, Stard13, Pdgfd, Mdm4, Nup93, Alkbh6, Wdr49, Egf, Naxd, Melk, Grwd1, Sema6d, Ryk, Muc1, Raver1, Khsrp, Pclo, Prepl, Wdr91, Dpm1,
Ctxn2, Pcsk1n, Dcp2, Tut1, Gnl1, Scrt1, Dnaaf2, Fanci, Sel1l3, Plekhh3, Pls3, Lins1, Slx9, Rpl19, Jpt1, Ighmbp2, Irf8, Sdc2, Phkg2, Olfml1, Cry1, Lmo4, 1810024B03Rik, Usp38, Tnks2,
Ulk3, Gm43738, Slamf7, Dhx8, Gm17535, Uqcc2, Eid2b, Rin3, Actr1b, Ubr4, Slc35f1, Penk, Lama5, Lrrc52, Nudt13, Caps2, Dusp11, Twf2, Mgat4a, Katnip, Hipk2, Ctnna2, Rnasel, Cldn23, Apcs,
Radx, Igsf10, Tspan3, Lsg1, Mtnap1, Pnpla3, Rilp, Spop, Myocd, Ntrk3, Fuom, Rpl27a, Smg1, Acsl4, Phyh, Ggps1, Dnajc3, Mcm10, Atg12, Smim10l1, Zfp280c, Slx1b, Fzd2, Romo1, Cttnbp2nl,
Fndc3a, Zkscan2, Mad1l1, Spred2, Cdan1, Anks1, Zkscan17, Ccdc148, Nfkbil1, Zbed3, Chac2, Rtn4rl1, Trit1, Gga2, Mfsd12, Pitpnb, Manba, Bnc2, Chpf, Ppp2r1a, Gask1a, Srsf12, Klhl8, Ctu1, Rpl6,
Ddb1, Nub1, Tra2a, Vcpkmt, Ric8a, Tardbp, Spon1, Rchy1, Stag1, Mink1, Afap1l2, Vps37c, Ube2m, Ascc1, Rtraf, Lix1, Pcp4, Snx30, Thrsp, Telo2, Esr1, Cers2, Mrps30, Myo9a, Ube2ql1,
Serinc1, Igdcc4, Tiam1, Sult2b1, B4gat1, Ppp1r15a, Mki67, Adam5, Tmem87b, Cfap300, Polr3g, Baz1b, Ins2, Ubb, Lrrcc1, Dnajc13, Trim3, Emsy, Fa2h, Anxa2, Klhdc2, Hivep3, Gtf2i, Alas1, 4921508M14Rik,
Shank3, Tsku, Slc12a6, Gls, Tbpl1, Trmt13, Cnksr1, Mturn, Hnrnpd, Tirap, Ppp4c, Synrg, Nxt1, Prpf38b, Phlda3, Dnaaf5, Top3a, Dusp10, Cdc25b, Vil1, Dtna, Pptc7, Anapc16, Ndufv1, Gm28051,
Ercc8, Adarb1, Bloc1s2, Esd, Pwwp3b, Eef1akmt1, Pdxp, Nynrin, Usp34, Ldlr, Prpf6, Mcub, Mier3, Kcnq2, Gas7, Slc23a1, Cyp1b1, Ttll3, Kbtbd7, Atg5, Cfdp1, Cd96, Foxn2, Fbxo45, Ppm1m,
Slc68a2, Wfikkn2, Fgf1, Anapc7, Il33, Zpr1, Fbxl17, Kdelr2, Polrmt, Rpp14, Eprs1, Nudt16l1, Rnf185, Luzp1, Timp4, Lyplal1, Ivns1abp, Rbl1, Nasp, Rnf10, Spef1, Tafa2, Armc6, Tmem97, Gpc2,
Deptor, Inppl1, Exosc10, Tnc, Lrrc74a, Otoa, Gbf1, Pigh, Nup35, D16Ertd472e, Syde2, Rgs10, Arpc5, Stxbp4, Pcna, Dgka, Map2k2, Arhgap12, Necap2, Dctn5, Ssh1, Rundc1, Ttc33, Srek1ip1, Ripply2,
Tmem68, Zfp524, Foxi3, Tmem94, Zfp101, Slc26a6, Mrps12, Sgta, Zfp644, Snx8, Ybx1, Kdm5a, Ppm1e, Crabp1, Tnfrsf11b, Ajuba, Asl, Arhgap22, Rab21, Stat5b, Tubgcp4, B3galt5, Ttf2, Unc79, Tm2d2,
Mrps6, Josd1, Med28, Inpp5j, B4galt1, Vegfb, Rnd1, Myh11, Pnma8b, Rbks, Wscd2, Snx17, Frmd5, St6galnac3, Mknk1, Ap3d1, Xkr7, Spmap2l, Lnx1, Wnk2, Ccpg1, Slc25a10, Bsn, Ppp6c, Cnst,
Tc2n, Agk, Mgat4c, Rbm17, Selenoh, Arid1a, Lrrn1, Srpk2, Psmc1, Fxyd3, Rasgrf2, Gpm6b, Srsf3, Mthfd2, Galnt2, Zmiz2, Rnd3, Cript, Sys1, Ap3s1, Gm42878, Tgfbr1, Actr3, Pdhb, Ube4b,
Lonrf3, Snorc, Ptpre, Gpat3, Pds5a, Nr1h3, Ap3b1, Slc13a5, Fbxw8, Vmp1, Meis3, Rabggtb, Pomt2, H2-Q6, Ddr1, Dleu7, Ptrh2, Raf1, Tuba1c, Washc2, Ston1, Xpo7, Tanc1, Trim46, Ube4a,
Lgr4, Aqp11, Csnk2b, Zfp346, Dct, Efr3a, Anks3, Zfp287, Arl4d, Tmtc1, Trim67, Znrf3, Gnptg, Phf6, Sgk3, Spp2, Gna11, Tnfrsf25, Cwc25, Slc5a11, Med13, Ift70a1, Ckb, Fam114a1, Cdk2ap1,
Tcerg1, Chtf18, Scarb2, C2cd3, Ttc5, Akt3, Phip, Bmp1, Cpt2, Atp5mf, Cdca5, Fancg, Btnl4, Ptms, Osbpl2, Gphr, Zwilch, Klhl42, 4931422A03Rik, Wdr47, Gabra2, Rhbdl1, Klf15, Rpl12, Lmo2,
Hsp90aa1, Zzz3, Cacybp, Gpatch2l, Skil, Klhl3, Sema6a, Prkn, Kat2a, Mkrn1, Psmb3, Nedd8, Gadd45b, Sp2, Robo2, Haus4, Echs1, Frzb, Plekha7, Prkca, Babam2, Irf2bp1, Uck2, Adgrl1, Srrm4,
Kmt5b, Trpm8, Smpdl3b, Rer1, Eri3, Nudcd2, Dhx32, Cyp2j13, Alg3, Thra, Gm21954, Mrpl11, H2az1, Cyfip1, Usp32, Eml2, Brdt, Vps4b, Jakmip1, St3gal3, Sugp1, Vwa5b1, Dnajc9, Gm20390, Sharpin,
Gm10643, Rtn1, Ntng2, Ptk2, Wnt1, Cacna1s, Agrn, Ttc9c, Hnrnpk, Mtcl3, Slc10a7, Eaf2, Sp4, Rras2, Tmem79, Fahd2a, Clec18a, Ubqln4, Skic3, Cops7a, Cox20, Stn1, Klf13, Tmem132b, Tmem229b,
Trp53i11, Oacyl, Npsr1, Get1, Nanos1, Zc3h15, Baalc, Zbed4, Ift122, Rif1, Hmgcs1, Megf11, Yipf6, Nuak2, Pcdh7, Usf3, Atp8b1, Gm527, Atp6v1e2, Ccdc167, Gab1, Gcsam, Arhgef39, Gmnn, 5730522E02Rik,
Ankef1, Pten, Dlg1, Rps16, Angptl8, Tom1, Prxl2a, Tcf7, Pkia, Ahnak2, Rgs22, Madd, Wdr5, Gmds, Zfp36l1, Mmaa, Skp1, Zfp64, Slc25a29, Ndufa9, Zhx3, Atp5f1b, Rcan3, Coa4, Hoga1,
Rasgef1c, Zfp687, Vdac3, Klhl29, Bmyc, Polr2j, Hoatz, Med10, Ercc5, Ube2l6, Ate1, Gria4, Atp2b1, Zswim9, Tob2, Ube2r2, Lnpk, Ensa, Mrps14, Cwc15, Dmxl1, Senp1, Arhgap21, Cc2d1a, Stx7,
Tspan11, Rexo5, Mrps33, Chrac1, Rxrb, Fhip2a, Sox18, Rpf2, Sox30, St13, Atp6v0a2, Arhgap35, Numb, Gm9903, G6pc3, Pcnx4, Aptx, Unc13c, Timm8b, Fut8, Proser3, Slc37a2, Sack1a, Phf24, Ftsj3,
Flot1, Mov10, Camk1g, Atad2, Asxl2, Gng8, Creb1, Hsd17b11, Snx12, 3110070M22Rik, Rnf123, Katnbl1, Taf6, Txlng, Sult1a1, Coq5, Fbxo42, Amot, Cnot2, Mlph, Casd1, Cdr2l, Crlf2, Got1, Rtl6,
Tef, Dmpk, Agps, Crocc, Cryl1, Mrpl17, Tmem86a, Prkab1, Mblac2, Zfand1, Dlgap5, Foxl1, Syngap1, Rgs13, Slc35a1, Ei24, Mat2b, Slc25a51, Cpne8, Camk2a, Tom1l1, Hoxa2, Myo1b, Rufy1, Pdxk,
Gtf2h1, Cimip5, Clvs1, Fam124b, Rgs9bp, Doc2b, Myl12b, Lztfl1, Stau1, Cebpg, Pag1, Strap, Cd180, Hnrnpm, Rbm48, Lsamp, Rars2, Ephb3, Itih3, Wdr38, Ccdc12, Vmn1r4, Zfp212, Socs5, Cdca2,
Prlhr, H2bc22, Resp18, Lbx1, Nbn, Tbc1d22a, Fam135b, Adra1d, Tmem178b, Pnpla2, Xpo6, Art1, BB014433, Parm1, Mettl26, Defb30, Slc16a14, Anapc2, Vps11, Tha1, Zfp609, Shroom2, Arhgef16, Ank3, Tyw5,
Mxra8, Ube2j2, Eif3g, Ddx31, Mcm2, Foxo6, Trim9, Osbpl8, Aifm3, Slc26a11, Scd4, Pvr, Wdr62, Ehmt2, Pelo, Praf2, Arhgap19, Sertm1, Efnb2, Dnajb5, Slc35f4, Eef1g, Ranbp10, Slc9a2, Ifrd2,
Bsdc1, Scaf11, Mrpl37, Csrp1, Arsg, Cdc45, Kat5, Ptp4a2, Pdk1, Idh3g, Ttc8, Lfng, Meig1, Gstp1, Rnf145, Trp53rkb, Fbxo10, Olig1, Ppm1k, Emp1, Slc11a2, Hoxb2, Dctn3, Slc31a2, Dzip1,
Ss18, Plpbp, Tceal9, Fzd1, Cep295, Diaph2, Evc2, Camk2n1, Coro2a, Sgms1, Sdk2, Ciao2a, Kcp, Atxn3, Oprd1, Alkbh2, Ift25, Clcn2, Sox13, Acad10, Ppp1r13b, Smarcd1, Zfp790, Ring1, Ppp1r21,
Anapc11, Rplp2, Nup188, Bicd2, Phtf2, Atmin, Cad, Prrg4, Itpripl1, Tuba1b, Dlst, Kat2b, Dcaf4, Batf2, Ankrd33b, Atp23, Plekhg2, Emc6, Gba1, Whr1, Dpf1, Azi2, Tysnd1, Atxn7l3, Ngef,
Stard3, Gulo, Rptor, Ints14, F8a, Cox10, Lcp2, Bhlhe22, Rexo1, Tm4sf1, Ramac, Trappc14, Sspn, Hoxa3, Tpk1, Dedd, Actr1a, Acadvl, Sfmbt1, Ppig, Parp6, Tlcd3a, S100pbp, Cltc, Dynlrb2,
Dipk1c, Igbp1, Crp, Itpr3, Snapc3, Fam111a, Fgfr2, Pycr2, Rab39a, Zfp940, Actl6a, Rogdi, Lmbrd2, Rusf1, Aldoc, Smchd1, Grid2ip, Gabpb2, Aldh1a2, Zfyve27, Arhgap39, Ptges, Pkd2, Exoc7, Trmt5,
Atp1a1, Rab37, Serinc5, Pcyox1l, Ccdc80, Zfp120, Mrpl40, Zc3hav1, Ube2i, Nol11, Nrros, Vwc2l, Kdm3b, Golga5, Stxbp6, Zfp324, Stard6, Decr2, Ppara, Stt3a, Ano6, Tubgcp2, Kif16b, Zfp958, Zmynd19,
Rad21, Dhrs7c, Gm14137, Scmh1, Parn, Sh3bgrl3, Rictor, Atox1, Snx16, Trp53, Zfp963, Ndufaf2, Pnkd, Gpr137, A930033H14Rik, Epm2a, Naga, Sgf29, Slc60a2a, Phlpp2, Vav2, Pnn, Brinp1, Satb2, Ing3,
Leng8, Rbm25, Txndc9, Wasf1, Hspa8, Smtn, Cldn34c1, Mybpc1, Frmd6, Ganc, Eral1, S100b, Izumo1, Bora, Ggt7, Slc38a9, Gps2, Il15ra, Oas1c, Alkbh1, Kdm5c, Casp12, Gm37240, Unc5c, Rpusd2,
Dscaml1, Ubr5, Runx1t1, Zfp180, Agbl3, Arpc5l, Nme3, P4ha2, Tnfrsf22, Lmf1, 2510039O18Rik, Fhit, Gde1, E2f2, Dnajc12, Thap1, Rps29, Gosr1, Gxylt2, Spryd3, Bccip, Alkbh8, Cpa2, Tpx2, Swsap1,
Slc25a1, Pdcd10, Mtch1, Tbck, Tubgcp6, Peds1, Nbl1, Malsu1, Asb4, Ndufb5, Commd9, Zcchc14, Porcn, Gm21974, Ubac1, Uba2, Wtip, Cldn11, Shisa5, Tbc1d8, Ogfrl1, Usp53, Zbtb48, Actr5, Snn,
Slc16a9, Sirt6, Gpx8, Chchd2, Vcf2, C1qbp, Mrps25, Cluh, Tmem59l, Calr, Nup42, Sec23a, Mrps27, Nog, Pcolce2, Snrpd2, Dnaaf10, Clip2, Gm10718, Mtf1, Eif4e, Aftph, Aimp2, Arfgef1, Mif,
Dtx3, Pkdrej, Hes5, Ncaph2, Osgepl1, Zfp946, Hps4, Sf3b3, Zkscan5, Cp, A730015C16Rik, Adamts10, Cfap126, Sparc, Dexi, Zranb3, Sec63, Mlf2, Cenpf, Adprs, Cish, Ppp1r26, Zfp292, Sh2d3c, Pou4f1,
Cfap20, Ptgr3, Pax2, Dusp26, Ifitm2, Prrg1, Anapc5, Trgv7, Fsip1, Cttnbp2, Timmdc1, Smim1, Taf5, Acot13, Nacad, Gpr107, Fign, Icam5, Wls, Dda1, Gtse1, Rpl8, Dzip3, Fbxo2, Commd7,
Snph, Socs3, Zfp329, Atp5pb, Map3k3, Armh3, Rwdd2a, Abr, Immt, Srms, Acvr2a, Acap3, Gaa, Osgep, Rpia, Rfesd, Zfp7, Zfp12, Zfp267, Bmpr1b, Myrf, Eml1, Abca3, Zdhhc3, Tex2,
Dolk, Ankhd1, Fam117a, Zfp334, Lss, Crtac1, Gm20661, Lysmd3, Cbfa2t3, Rrp1b, Gnl3, Rnf103, Cdh22, Tecpr1, Rgp1, Exosc9, Fam78b, Camsap1, Mbp, Dusp28, Atp5mc3, Sostdc1, Mocs3, Nup153, Pdzd8,
Setbp1, Ache, Top3b, Gfm2, Herc1, Rbm15, Mrps15, Psph, Cxxc5, Wdsub1, Mpg, Socs1, Hhex, Mpv17, Banf1, Ror2, Srp19, Golt1b, Shisa7, Septin9, Kit, Pdlim1, Sra1, Edem1, Zfpm2,
Fbxo21, Hsf1, Upk3a, Pigo, Sox9, Polr1f, Abhd11, Mysm1, Bptf, Nfkb1, Exoc6, Ccdc138, Snx13, Mastl, Nudt4, Heatr5b, Stxbp5, Fam161b, Gnat3, Creg2, Mrnip, Nek2, Rtf2, Sec61g, Odc1,
Mak16, Ephb6, Gtf2b, Liph, Srebf1, Slc19a2, Snapc1, Cfap54, Got2, Golga4, Tbx19, Syne1, Zdhhc12, Acsbg1, Zfp961, Arhgef19, Bdnf, Apoc1, Kcmf1, Atad5, Mtco2, Mpped2, Pak2, Tmc3, Slc35g1,
Zfp444, Zfp82, Med8, Glrx5, Herc4, Minar2, Svbp, Fignl1, Morc3, Rbl2, Lrp10, C730034F03Rik, Tex22, Cep72, Col12a1, Cpe, Rpp38, Padi4, Fbxl7, Phf21a, Pals2, Slc5a6, Snrpb2, Pdcd2l, Fam110d,
Nucks1, Tmem260, Tfcp2, Mrps21, Gm10308, Irf3, Prdm11, Dglucy, Relt, Mlec, Rnft1, Ctcf, Las1l, Vcl, Scn3a, Dyrk1a, Otud7b, Crat, Cimip2a, Radil, Wnt9b, Crot, Zfand2a, Mvd, Hdgf,
Pde1a, Nfic, Rabepk, Atp6ap2, Flad1, Arhgap24, Rreb1, Ptp4a3, Xab2, Ogdh, Zbtb39, Med16, Sec61a2, Terf2, Serbp1, Zfp672, Pde3b, Mpc1, Fam76b, Dennd5b, Pmm2, Unc119, Kpna3, Pfkfb3, Efl1,
Poglut1, Sf3a3, Tbc1d31, Camta2, Dynlt3, Trnau1ap, Unc13a, Myorg, Fry, Spata3, Ferry3, Fbxw10, Ttll7, Lrrc51, Slc35h1, Fli1, Cdr2, Copa, Jade3, Nxn, Homer2, Rpgr, Dhrs7, Dr1, Rpn2

Transcription factor: Olig2 (oligodendrocyte transcription factor 2)
